microRNA set: Protein folding
Species: Homo sapiens
Database: miEAA, miRPathDB Reactome mature

microRNAs (12):
hsa-miR-1-3p, hsa-miR-107, hsa-miR-1287-5p, hsa-miR-144-5p, hsa-miR-16-5p, hsa-miR-186-5p, hsa-miR-223-3p, hsa-miR-324-5p, hsa-miR-615-3p, hsa-miR-6816-3p, hsa-miR-760, hsa-miR-92a-3p
